Organism: Homo sapiens
Source: Harmonizome dataset CCLE Cell Line Proteomics
Set type: cell line
Association: gene-cell line associations by differential expression of genes across cell lines
Measurement: protein expression by mass spectrometry

Genes (367):
UFSP2, UCK2, PCGF5, KIF5C, SMG7, OPLAH, TMEM59, SNX19, HECTD3, KDM1B, UTP4, NAGLU, TSC22D2, ZFYVE26, SPRY1, CIB1, KIF13B, BLOC1S6, DDX59, MAST4, SERPINA1, MBNL1, ADSL, GMFB, ACOT8,
MTX2, SGPP1, CLDN4, TBC1D17, RABIF, TSPAN1, F3, CDYL, PPP2R5A, TUBB1, CST7, MBIP, DPEP1, PDCD6, RASA1, POFUT4, CHKB, GGACT, SPP1, REPIN1, MOCS2, NUP58, IDH3G, SRP14, CRYM,
HELZ, PSMD10, HERC4, HARS2, CLIC1, ELOF1, PACSIN1, CD63, NUCB2, TRIM8, HYCC1, EEF1A2, RSPRY1, CDK7, RB1, FRA10AC1, BRAT1, SLC38A7, CCT8, MTHFD1L, PHC2, AIFM1, E4F1, MYO5A, KDM4A,
LASP1, MACF1, TRMT11, ARV1, TRAPPC5, MAFF, SDHD, HSPA12A, ARL6IP4, MEAK7, LYPLAL1, HSD17B4, FRYL, XYLB, PSMC3IP, FBLL1, PSIP1, YJU2B, ZNF592, GPS2, POLDIP3, DDX52, EXOC3, BORCS6, JAG1,
RPS6, ZKSCAN1, ARGLU1, SCAPER, ZBTB7B, RFC2, GLMN, OSBPL10, DUS3L, RPP14, CASP3, ACTG1, KHNYN, CDCP1, QTRT2, SMN1, HERC2, PPP1R13B, MARS2, CES1, ARID4A, IKZF4, SRP68, RCOR2, PLIN3,
VTI1A, PLEC, RAB22A, DHRS1, TUB, GABPA, TRIM32, UGT1A10, PSMD6, MED12, CMAS, PAGR1, ERBIN, HNRNPA2B1, TDRD7, PMS2, GLOD4, MTHFD1, PDE1C, PAWR, MTMR14, XPA, EIF4G1, ATP6V0A2, NDUFAF1,
AZF1, CHURC1, CNPY3, SEC23B, DMTN, ARPC4, PSEN1, PPP3R2, WDCP, BHLHE41, GSK3A, UBAP2L, RPS2, RPL14, RRP1B, PLEKHM2, TFCP2, ETF1, TFAP2A, SUN2, C2orf76, MYO5B, POLR2F, KLC3, EPS15,
MAZ, NCBP3, MAN2B2, KLF12, TOP1, MYO9B, PDIA4, YIPF5, GTPBP10, ELAC2, ALDH1L1, TBC1D5, POLE, ADD2, SAP30, RAD23B, CIAO1, TUSC1, TRUB1, TNPO2, CPS1, WIZ, CGNL1, VPS33B, ATP6V1D,
EIF3G, FECH, MAP2K7, NDUFA13, AGR2, TAX1BP1, TAF1, EPRS1, PLAT, NAT14, RGS14, NKX2-1, DPP8, RUSC1, COPS7A, GEMIN7, FRMD8, TPI1, CHST14, SMG6, PLOD2, CUL5, PALLD, ALDOA, RAB13,
LYRM7, ERC1, CFAP20, DHX40, CTNNBL1, ERLIN1, CLPTM1L, BAG3, QSER1, MDH1, NOL6, APOBR, SDSL, RNPS1, SPAG1, TPP2, LAMTOR2, CLEC11A, KIF18B, TXNDC15, VAPA, RNF17, AAAS, CIAO2B, SRSF8,
RPS3, HNRNPC, BYSL, PSMD2, ABCE1, STIM1, WASL, SORBS2, CNOT12, NRBP2, RBM4, ERAL1, MYBL2, CST6, WASHC5, RPL18, HIP1R, DNAJC11, LETM1, PPFIBP1, THOC1, RPP38, KRT6B, CRBN, ERICH5,
SYF2, VWA8, HNRNPUL2, GSE1, MLLT1, KIF20B, CCL14, CYTH2, CACYBP, GSTT2, HSD17B10, TMEM63A, PLCB1, RPL34, ACTR1A, ADRM1, DGS2, SPIN4, OGDH, EZR, MZT2A, HMBS, SRSF2, C2CD2, MTMR3,
PIAS3, CLCC1, DNMT3A, NEMF, CWF19L1, TAF6, MRPS9, FITM2, EPCAM, USP36, MUC16, HSPA1A, G3BP1, VRK3, RTKN, HSPH1, DLG5, CHD7, CNTLN, SYNGR2, PRPF4, BIRC6, JUP, PSMD7, UACA,
PRMT9, URI1, ATP13A2, LTN1, COL7A1, CTSZ, MTR, AZI2, STIP1, ZNF3, IGKC, G6PC3, SFR1, NAP1L1, STRBP, SNRPG, PTDSS2, JMJD7, FNBP1L, SLC3A2, RABGGTA, KMT2E, DYNC1I1, PRKAG2, LYPD3,
GRK2, VRK1, METAP2, NR2F1, EIF2D, ECHDC3, ING2, TSPAN9, CLPX, AEBP2, PIK3R1, RHOD, MKLN1, PRKACB, PVR, TESC, CAMK2B

Set: J82_URINARY_TRACT
Bladder Urothelial Carcinoma cell line (Cancer Cell Line Encyclopedia)
Link: https://depmap.org/portal/cell_line/J82_URINARY_TRACT
